Organism: Sus scrofa
Source: Gene Ontology annotations
Aspect: biological process
Evidence codes: IBA biological aspect of ancestor; IEA electronic annotation

Genes annotated directly (1):
- CEP19 (centrosomal protein 19): involved in, IBA; IEA

GO term: trans-Golgi to periciliary membrane compartment transport
The directed movement of substances from the trans-Golgi network to the periciliary membrane compartment, the specialized region of the plasma membrane surrounding the base of the cilium including the ciliary pocket, via vesicle-mediated transport.
Identifier: GO:0097712
Parent terms: is a Golgi to plasma membrane transport; part of cilium assembly
